# response to carbon dioxide

Organism: Rattus norvegicus
Source: Gene Ontology annotations
Aspect: biological process
Evidence codes: IDA direct assay; IEP expression pattern; IMP mutant phenotype

Any process that results in a change in state or activity of a cell or an organism (in terms of movement, secretion, enzyme production, gene expression, etc.) as a result of a carbon dioxide (CO2) stimulus.

Genes annotated directly (4):
- Kcnj16 (potassium inwardly-rectifying channel, subfamily J, member 16): involved in, IMP PMID:30605394
- F7 (coagulation factor VII): involved in, IEP PMID:26855512
- Slc4a1 (solute carrier family 4 member 1 (Diego blood group)): involved in, IDA PMID:15075205
- A2m (alpha-2-macroglobulin): involved in, IEP PMID:12042906

Further genes annotated to more specific terms (3):
- Trpa1 (transient receptor potential cation channel, subfamily A, member 1)
- Adcy10 (adenylate cyclase 10)
- Phox2b (paired-like homeobox 2b)

Identifier: GO:0010037
Parent terms: is a response to oxygen-containing compound
Child terms with annotated genes: cellular response to carbon dioxide (3)
